Organism: Rattus norvegicus
Source: miEAA, GO Annotations indirect mature

microRNAs (3):
rno-miR-1-3p rno-miR-206-3p rno-miR-320-3p

microRNA set: type II pneumocyte differentiation (GO:0060510)
